Compound: PD004354
Species: Homo sapiens
Database: Probes & Drugs

Targets (6):
- ERVW-4 (endogenous retrovirus group W member 4): biochemical pActivity 9.0
- MMP1 (matrix metallopeptidase 1): biochemical pActivity 10.0
- MMP2 (matrix metallopeptidase 2): biochemical pActivity 9.7
- MMP3 (matrix metallopeptidase 3): biochemical pActivity 8.05
- MMP7 (matrix metallopeptidase 7): biochemical pActivity 8.52
- MMP8 (matrix metallopeptidase 8): biochemical pActivity 9.4
